Organism: Homo sapiens
Source: ChEA3 tissue library, upper GI
Content: genes co-expressed with the factor in samples of this tissue

Co-expressed genes (300):
ADAMTSL3, FSIP2, ZNF891, MEIOC, KCNV1, SMAD2, INTU, ZNF383, IGHVII-30-43, KLRD1, ZNF471, BCAS4, TRIM73, C5AR2, AP002962.1, TMEM212, ZC3H11D, TNFRSF9, SGK3, RILPL1, SLC35E3, RP11-483G21.3, DDHD1, C2CD3, GABPB2,
FCRL5, SSTR2, CA5A, CDKL5, PUS7L, ZNF774, TRIM72, RP1-76C18.1, SPATA6L, ACOT11, CFAP54, CLN3, CCDC122, CCDC169, GNRHR2, USP32P1, RP11-749H20.3, REL, SCD5, GFI1B, PDZD7, CFAP251, RPS6KA5, NAV3, ARHGAP28,
HLA-DQA1, PCDHA4, WDPCP, REXO1L1P, FBXO15, MCF2L2, TLCD2, F2RL3, CFAP74, CYP46A1, CLN5, FRK, TBC1D8B, MIPOL1, LILRB4, KYNU, MPV17L, ZNF66, MAB21L3, TRAPPC3L, TTC7B, TMEM45A, TRMT9B, RASGRP3, LCLAT1,
ZBTB8B, ATP9B, SCLY, CHST12, MOGAT3, CFAP69, GIPR, TFPI, RIPOR2, NFX1, XKR9, RPAP2, CFAP92, CCDC144A, GYG2P1, FAM228B, TCAF2, SLC24A4, ORC4, HTN1, TNFRSF13C, CRYBB2P1, TTL, CICP27, XAF1,
CDKL1, ACBD7, SLC30A4, MEFV, RP11-10O17.1, SPTLC3, SYTL2, ZNF493, SPINK9, KPNA5, ZNF621, CCDC198, SHISA9, TEX13C, NOPCHAP1, SCAI, AC073333.1, SAG, NXPE3, GLB1L3, LYRM7, SLC25A30, PEAK1, WTIP, ADAM32,
PGBD4, L2HGDH, SLC11A1, ALG9, KRT18P35, ZNF506, FLT3LG, RP11-382D8.5, KIF6, KIR3DX1, OR4A14P, CYSLTR1, FAM241A, IKZF3, CFLAR, ZNF480, FAM111B, MX2, RP11-286N22.8, ZNF8, ASTN2, RP5-1000K24.2, MMS22L, CCDC125, CACNA1A,
ARHGAP15, CACNG8, MYO15A, SPN, MS4A2, USP49, C2orf92, USHBP1, GOLGA8G, ZNF37BP, GOLGA8EP, SFI1, FBXO48, KIAA1328, SEC14L6, GBP4, CLLU1, SRD5A1, DCDC1, CT45A8, SLC25A45, RP11-313J2.1, ANKRD20A8P, TOGARAM2, FAM153B,
ABCA9, AC002429.5, ZSCAN30, CCDC180, EFCAB5, ZKSCAN3, OPHN1, ZNF793, OLA1P3, TMEM120B, TECRL, PARP15, TPTEP1, METTL21A, KCNE4, HERC2P8, SZT2, ATP6V0D2, ZNF445, SPP2, RP11-226E21.4, GUCA1C, MTO1, TCTN2, C4BPB,
FCAR, DNAH3, PSG6, CYB561A3, MOSPD2, GPR137C, NEDD4, ADH4, RILPL2, OPA3, BLOC1S6, WDR70, OR4N2, SLC4A8, ZNF611, RP11-580J4.1, SAGE1, AL356289.1, SIGLEC11, TAF8, ZNF829, ABHD1, HERC2P5, VPS53, RP11-274M17.1,
SCAND2P, ITK, TSLIG3C, LPIN1, LRRC74B, NTRK3, RP11-111M22.2, ABCC9, KCNJ15, C16orf54, ERCC4, RP11-62H7.3, CLEC2D, RP11-451G4.2, CD226, FCRL2, PPP5D1P, NANOG, ZNF280D, GPR82, FBXL18, ADGRF5P1, GABRA6, KIAA2012, SOD2,
RNFT2, RP11-23J18.1, CCDC30, BEND2, PTGIR, CTCFL, PHB1P8, AC131056.6, RP3-435K13.1, EFCAB8, RP11-347C12.12, CPT1C, ZNF333, TMPRSS7, TMEM192, CFAP299, CATSPERG, ASB4, RP11-307A17.2, G6PC3, LINC02898, RP11-507M3.1, HINFP, CCL5, A1BG,
CUL4AP1, CCDC162P, SULT1A1, OPRD1, OR5AM1P, CYP3A5, ZNF440, SNRPBP1, RP11-570J4.2, XRCC2, ZNF566, RP11-126M14.1, PLIN5, ZNF124, ADAM3A, OLAH, KRTAP4-11, RP11-2I17.1, RP11-363E6.1, AC005255.6, TUBGCP5, CYP4F8, TNFSF14, GJA8, TMC2

Transcription factor: ZNF490 (zinc finger protein 490)
